Apoptosis suppressors, FerrDb: gene and evidence
Organism: Homo sapiens

PRNP: GOBP: negative regulation of apoptotic process [PRNP inhibits Apoptosis; go]
ITGB3BP: GOBP: negative regulation of apoptotic process [ITGB3BP inhibits Apoptosis; go]
PLA2G3: GOBP: negative regulation of apoptotic process [PLA2G3 inhibits Apoptosis; go]
FIGNL1: GOBP: negative regulation of apoptotic process [FIGNL1 inhibits Apoptosis; go]
TENT5B: GOBP: negative regulation of apoptotic process [TENT5B inhibits Apoptosis; go]
CPEB4: GOBP: negative regulation of apoptotic process [CPEB4 inhibits Apoptosis; go]
LMNA: GOBP: negative regulation of apoptotic process [LMNA inhibits Apoptosis; go]
CRYAB: GOBP: negative regulation of apoptotic process [CRYAB inhibits Apoptosis; go]
PTPRZ1: GOBP: negative regulation of apoptotic process [PTPRZ1 inhibits Apoptosis; go]
GSTP1: GOBP: negative regulation of apoptotic process [GSTP1 inhibits Apoptosis; go]
BIRC8: GOBP: negative regulation of apoptotic process [BIRC8 inhibits Apoptosis; go]
NAA38: GOBP: negative regulation of apoptotic process [NAA38 inhibits Apoptosis; go]
XIAP: GOBP: negative regulation of apoptotic process [XIAP inhibits Apoptosis; go]
LRP2: GOBP: negative regulation of apoptotic process [LRP2 inhibits Apoptosis; go]
GDNF: GOBP: negative regulation of apoptotic process [GDNF inhibits Apoptosis; go]
LACRT: GOBP: negative regulation of apoptotic process [LACRT inhibits Apoptosis; go]
ANXA4: GOBP: negative regulation of apoptotic process [ANXA4 inhibits Apoptosis; go]
CSNK2A2: GOBP: negative regulation of apoptotic process [CSNK2A2 inhibits Apoptosis; go]
NR1H4: GOBP: negative regulation of apoptotic process [NR1H4 inhibits Apoptosis; go]
PAK2: GOBP: negative regulation of apoptotic process [PAK2 inhibits Apoptosis; go]
RGL2: GOBP: negative regulation of apoptotic process [RGL2 inhibits Apoptosis; go]
PIH1D1: GOBP: negative regulation of apoptotic process [PIH1D1 inhibits Apoptosis; go]
MAPK7: GOBP: negative regulation of apoptotic process [MAPK7 inhibits Apoptosis; go]
MAP2K5: GOBP: negative regulation of apoptotic process [MAP2K5 inhibits Apoptosis; go]
FADD: GOBP: negative regulation of apoptotic process [FADD inhibits Apoptosis; go]
